Organism: Homo sapiens
Source: Human Phenotype Ontology gene annotations

Genes with this phenotype in their diseases (14):
- TRPV4 (transient receptor potential cation channel subfamily V member 4): Spondylometaphyseal dysplasia, Kozlowski type (ORPHA:93314, frequent)
- CEP120 (centrosomal protein 120): short-rib thoracic dysplasia 13 with or without polydactyly (OMIM:616300)
- LONP1 (lon peptidase 1, mitochondrial): CODAS syndrome (OMIM:600373)
- INPPL1 (inositol polyphosphate phosphatase like 1): opsismodysplasia (OMIM:258480, 2/9); Opsismodysplasia (ORPHA:2746, very frequent)
- HSPG2 (heparan sulfate proteoglycan 2): Schwartz-Jampel syndrome type 1 (OMIM:255800, 1/3)
- RNU4ATAC (RNA, U4atac small nuclear): Lowry-Wood syndrome (OMIM:226960, 2/2)
- PAM16 (presequence translocase associated motor 16): autosomal recessive spondylometaphyseal dysplasia, Megarbane type (OMIM:613320, 4/4)
- PLCB3 (phospholipase C beta 3): spondylometaphyseal dysplasia with corneal dystrophy (OMIM:618961, 2/2)
- MATN3 (matrilin 3): spondyloepimetaphyseal dysplasia, matrilin-3 type (OMIM:608728)
- PTH1R (parathyroid hormone 1 receptor): chondrodysplasia Blomstrand type (OMIM:215045)
- GNPNAT1 (glucosamine-phosphate N-acetyltransferase 1): rhizomelic dysplasia, Ain-Naz type (OMIM:619598, 1/1)
- RMP64 (ribonuclease MRP subunit p64): anauxetic dysplasia 3 (OMIM:618853, 3/4)
- COG1 (component of oligomeric golgi complex 1): COG1-congenital disorder of glycosylation (OMIM:611209, 1/2)
- AEBP1 (AE binding protein 1): Ehlers-Danlos syndrome, classic-like, 2 (OMIM:618000, 1/4)

Phenotype: Squared iliac bones
A shift from the normally round (convex) appearance of the iliac wing towards a square-like appearance.
Identifier: HP:0003177
Synonyms: Square iliac bones; Squaring of iliac bones
Parent terms: is a Abnormal ilium morphology
